Organism: Homo sapiens
Source: Enrichr library PFOCR Pathways 2023
Set type: genes read from a pathway figure of a published paper
Resource: https://pfocr.wikipathways.org/

Genes (13):
- C1R (complement C1r)
- C1RA
- C1RB
- C1S (complement C1s)
- C1S1
- C1S2
- C2 (complement C2)
- C3 (complement C3)
- C5 (complement C5)
- C6 (complement C6)
- C7 (complement C7)
- C9 (complement C9)
- TCN1 (transcobalamin 1)

Set: PMC4657846 F1
Study: PMC4657846
